Disease: combined malonic and methylmalonic acidemia
Species: Xenopus tropicalis
Database: Alliance of Genome Resources disease annotations
Description: An organic acidemia characterized by elevated levels of methylmalonic acid and malonic acid in body fluids typically resulting in developmental delay and failure to thrive in children and neurological symptoms in adults that has material basis in homozygous or compound heterozygous mutation in ACSF3 on 16q24.3.
Identifier: DOID:0111263
Synonyms: ACSF3-related disorder; CMAMMA; combined malonic and methylmalonic aciduria
Parent terms: is a autosomal recessive disease; is a organic acidemia
Evidence codes: IEA electronic annotation

Associated genes (1):
- acsf3 (acyl-CoA synthetase family member 3): implicated via orthology, IEA based on ACSF3 (Hsa)
